Organism: Homo sapiens
Source: Human Phenotype Ontology gene annotations

Genes with this phenotype in their diseases (1):
- SERPINE1 (serpin family E member 1): Congenital plasminogen activator inhibitor type 1 deficiency (ORPHA:465, very frequent)

Phenotype: Decreased level of tissue plasminogen activator
The tPA protein catalyzes the conversion of plasiminogen to plasmin, and thus break down of clots. When there is a deficiency there will be an increase of thrombosis
Identifier: HP:0040230
Synonyms: Decreased level of tPA
Parent terms: is a Abnormality of the common coagulation pathway
